Gene list: ATG23
Organism: Saccharomyces cerevisiae
Source: YeastEnrichr library PPI Hubs BioGRID 2018
Set type: interaction partners of the named gene

Genes (74):
ATG9 SVP26 RHO1 ERV25 SEC24 PIL1 SEC4 DID4 CDC48 DNF2 YIP3 SEC23 SAR1 SEC17 VPS1 PEP12 IKZF1 SEC18 SNF7 SEC21 SDS24 ATG27 SSP120 YPT7 VTI1
VPS17 ERP1 AKR1 NDL1 CCR4 SLF1 COY1 YOP1 TLG1 RBD2 GIS2 SYS1 OSH3 EMP46 VPS45 FKS1 EMP47 TVP38 NEO1 DID2 SSO2 PMR1 CHC1 BET1 SNC2
SFT2 EMP24 YCK1 YPT52 DNF1 SFT1 YPT1 YIP1 YPT31 SEC22 PEP1 YPT32 DRS2 VPS24 TLG2 SSO1 STV1 VPS21 TPM1 ERV46 CRM1 MYO2 ATG23 GOS1
